# central nervous system disease

Organism: Rattus norvegicus
Source: Alliance of Genome Resources disease annotations
Further genes annotated only to more specific terms: 4907
Evidence codes: IEA electronic annotation

A nervous system disease that affects either the spinal cord (myelopathy) or brain (encephalopathy) of the central nervous system.

Associated genes (21):
- Aco2 (aconitase 2): implicated via orthology, IEA based on ACO1 (Sce)
- Gria1 (glutamate ionotropic receptor AMPA type subunit 1): implicated via orthology, IEA based on GluRIA (Dme)
- Gria2 (glutamate ionotropic receptor AMPA type subunit 2): implicated via orthology, IEA based on GluRIA (Dme)
- Gria3 (glutamate ionotropic receptor AMPA type subunit 3): implicated via orthology, IEA based on GluRIA (Dme)
- Gria4 (glutamate ionotropic receptor AMPA type subunit 4): implicated via orthology, IEA based on GluRIA (Dme)
- Hgf (hepatocyte growth factor): marker via orthology, IEA based on HGF (Hsa)
- Il6 (interleukin 6): marker via orthology, IEA based on IL6 (Hsa)
- Irf2bp1 (interferon regulatory factor 2 binding protein 1): implicated via orthology, IEA based on Pits (Dme)
- Irf2bp2 (interferon regulatory factor 2 binding protein 2): implicated via orthology, IEA based on Pits (Dme)
- Irf2bpl (interferon regulatory factor 2 binding protein-like): implicated via orthology, IEA based on Pits (Dme)
- Mecp2 (methyl CpG binding protein 2): implicated via orthology, IEA based on MECP2 (Hsa)
- Pdcd10 (programmed cell death 10): implicated via orthology, IEA based on PDCD10 (Hsa)
- Smarca1 (SNF2 related chromatin remodeling ATPase 1): implicated via orthology, IEA based on Iswi (Dme)
- Smarca5 (SNF2 related chromatin remodeling ATPase 5): implicated via orthology, IEA based on Iswi (Dme)
- Sod2 (superoxide dismutase 2): implicated via orthology, IEA based on SOD2 (Hsa)
- Taok1 (TAO kinase 1): implicated via orthology, IEA based on Tao (Dme)
- Taok2 (TAO kinase 2): implicated via orthology, IEA based on Tao (Dme)
- Taok3 (TAO kinase 3): implicated via orthology, IEA based on Tao (Dme)
- Tmem63a (transmembrane protein 63a): implicated via orthology, IEA based on Tmem63 (Dme)
- Tmem63b (transmembrane protein 63B): implicated via orthology, IEA based on Tmem63 (Dme)
- Tmem63c (transmembrane protein 63c): implicated via orthology, IEA based on Tmem63 (Dme)

Identifier: DOID:331
Synonyms: central nervous system diseases; central nervous system disorder; CNS Disease; CNS disorder
Parent terms: is a nervous system disease
Child terms with annotated genes: autoimmune disease of central nervous system (160); endocrine-cerebro-osteodysplasia syndrome (1); hyperekplexia (8); renal cysts and diabetes syndrome (1); hemiplegia (2); ocular motility disease (74); quadriplegia (2); neurodegenerative disease (2095); spinal cord disease (665); movement disease (886); paraplegia (130); encephalomyelitis (121); Central Nervous System Infections (114); Central Nervous System Neoplasms (437); brain disease (4368); meningitis (45)
